Organism: Macaca mulatta
Source: Gene Ontology annotations
Aspect: cellular component
Evidence codes: IBA biological aspect of ancestor

Genes annotated directly: part of, IBA (5):
PWP2, UTP18, UTP6, WDR3, WDR36

GO term: Pwp2p-containing subcomplex of 90S preribosome
A protein complex that forms a subcomplex of the 90S preribosome and can interact directly with the 5' External Transcribed Spacer (ETS) of the full length pre-rRNA transcript. In S. cerevisiae, it sediments at 25-30 S and is composed of Pwp2p, Dip2p, Utp21p, Utp13p, Utp18p, and Utp6p.
Identifier: GO:0034388
Synonyms: 25-30 S subcomplex of 90S preribosome; UTP-B complex
Parent terms: is a nuclear protein-containing complex; part of nucleolus; part of 90S preribosome
